positive regulation of protein kinase b signaling
Homo sapiens, Harmonizome dataset GO Biological Process Annotations

Any process that activates or increases the frequency, rate or extent of protein kinase B signaling, a series of reactions mediated by the intracellular serine/threonine kinase protein kinase B. (Gene Ontology, GO_0051897)

Link: http://amigo.geneontology.org/amigo/term/GO:0051897
Set type: biological process
Association: gene-biological process associations from curated gene annotations
Measurement: association by literature curation

Genes (76):
- ADAM8 (ADAM metallopeptidase domain 8)
- AKR1C2 (aldo-keto reductase family 1 member C2)
- AKR1C3 (aldo-keto reductase family 1 member C3)
- ANGPT1 (angiopoietin 1)
- ARRB2 (arrestin beta 2)
- AXL (AXL receptor tyrosine kinase)
- BAG4 (BAG cochaperone 4)
- C1QBP (complement C1q binding protein)
- C1QTNF1 (C1q and TNF related 1)
- C1QTNF12 (C1q and TNF related 12)
- CCL19 (C-C motif chemokine ligand 19)
- CCL21 (C-C motif chemokine ligand 21)
- CCL3 (C-C motif chemokine ligand 3)
- CCR7 (C-C motif chemokine receptor 7)
- CD28 (CD28 molecule)
- CHI3L1 (chitinase 3 like 1)
- CSF3 (colony stimulating factor 3)
- EGFR (epidermal growth factor receptor)
- F10 (coagulation factor X)
- F3 (coagulation factor III, tissue factor)
- F7 (coagulation factor VII)
- FAM110C (family with sequence similarity 110 member C)
- GAS6 (growth arrest specific 6)
- GATA3 (GATA binding protein 3)
- GCNT2 (glucosaminyl (N-acetyl) transferase 2 (I blood group))
- GPX1 (glutathione peroxidase 1)
- HAX1 (HCLS1 associated protein X-1)
- HBEGF (heparin binding EGF like growth factor)
- HPSE (heparanase)
- IGF1 (insulin like growth factor 1)
- IGF1R (insulin like growth factor 1 receptor)
- IGF2 (insulin like growth factor 2)
- IGFBP5 (insulin like growth factor binding protein 5)
- IL26 (interleukin 26)
- IL6 (interleukin 6)
- ILK (integrin linked kinase)
- INS (insulin)
- INSR (insulin receptor)
- ITGB1BP1 (integrin subunit beta 1 binding protein 1)
- ITSN1 (intersectin 1)
- MC1R (melanocortin 1 receptor)
- MEIS3 (Meis homeobox 3)
- MST1R (macrophage stimulating 1 receptor)
- MTDH (metadherin)
- MTOR (mechanistic target of rapamycin kinase)
- MYDGF (myeloid derived growth factor)
- MYOC (myocilin)
- MYORG (myogenesis regulating glycosidase)
- NOX4 (NADPH oxidase 4)
- NRG1 (neuregulin 1)
- OSBPL8 (oxysterol binding protein like 8)
- PARK7 (Parkinsonism associated deglycase)
- PDGFA (platelet derived growth factor subunit A)
- PIK3CG (phosphatidylinositol-4,5-bisphosphate 3-kinase catalytic subunit gamma)
- PIK3R5 (phosphoinositide-3-kinase regulatory subunit 5)
- PINK1 (PTEN induced kinase 1)
- PTK2 (protein tyrosine kinase 2)
- PTPRJ (protein tyrosine phosphatase receptor type J)
- RARA (retinoic acid receptor alpha)
- RASD2 (RASD family member 2)
- RICTOR (RPTOR independent companion of MTOR complex 2)
- SEMA5A (semaphorin 5A)
- SPRY2 (sprouty RTK signaling antagonist 2)
- SRC (SRC proto-oncogene, non-receptor tyrosine kinase)
- STK3 (serine/threonine kinase 3)
- TCF7L2 (transcription factor 7 like 2)
- TEK (TEK receptor tyrosine kinase)
- TGFB1 (transforming growth factor beta 1)
- TGFBR1 (transforming growth factor beta receptor 1)
- THBS1 (thrombospondin 1)
- THPO (thrombopoietin)
- TNF (tumor necrosis factor)
- TNFSF11 (TNF superfamily member 11)
- TSPYL5 (TSPY like 5)
- TXN (thioredoxin)
- ZP3 (zona pellucida glycoprotein 3)
